# exo-alpha-sialidase activity

Organism: Mus musculus
Source: miEAA, miRPathDB GO Molecular function mature

microRNAs (1):
- mmu-miR-133b-3p
